homogentisate catabolic process
Arabidopsis thaliana, Gene Ontology annotations

The chemical reactions and pathways resulting in the breakdown of homogentisate.

Identifier: GO:1902000
Synonyms: homogentisate breakdown; homogentisate catabolism; homogentisate degradation
Parent terms: is a phenol-containing compound catabolic process; is a benzene-containing compound metabolic process; is a monocarboxylic acid catabolic process
Aspect: biological process
Evidence codes: IBA biological aspect of ancestor; IDA direct assay

Genes annotated directly (3):
- HGO (homogentisate 1,2-dioxygenase): acts upstream of or within, IDA PMID:22980205
- AT1G12050 (fumarylacetoacetase): acts upstream of or within, IDA PMID:22980205 | involved in, IBA
- GSTZ1 (glutathione S-transferase zeta 1): acts upstream of or within, IDA PMID:22980205
